Organism: Sus scrofa
Source: Gene Ontology annotations
Aspect: biological process
Evidence codes: IEA electronic annotation; ISS sequence or structural similarity

Genes annotated directly (2):
- TGFB1 (transforming growth factor beta 1): involved in, ISS; IEA
- TGFB2 (transforming growth factor beta 2): involved in, ISS

Genes annotated directly: involved in, IEA (19):
ACVR2A, ATOH8, BMP10, BMP6, BMP7, DAB2, ENG, GDF11, GDF2, GDF5, GDF6, GDF7, HFE, INHBA, NODAL, NUP93, SMAD4, TGFBR1, TGFBR3

GO term: positive regulation of SMAD protein signal transduction
Any process that increases the rate, frequency or extent of SMAD protein signal transduction.
Identifier: GO:0060391
Parent terms: is a regulation of SMAD protein signal transduction; is a positive regulation of transmembrane receptor protein serine/threonine kinase signaling pathway; is a positive regulation of intracellular signal transduction
Regulates: positively regulates SMAD protein signal transduction
